Organism: Homo sapiens
Source: miEAA, NPInter mature

microRNAs (12):
- hsa-miR-1252-5p
- hsa-miR-125a-3p
- hsa-miR-128-3p
- hsa-miR-147a
- hsa-miR-216a-3p
- hsa-miR-30c-2-3p
- hsa-miR-3138
- hsa-miR-3192-5p
- hsa-miR-3681-3p
- hsa-miR-452-3p
- hsa-miR-595
- hsa-miR-650

microRNA set: ZNF488
